Relations of Homo sapiens CARD16 in curated interaction databases, through Pathway Commons

CARD16 interacts with CARD17P (HPRD) [PMID 15383541]; CARD8 (HPRD) [PMID 11821383]; CASP1 (BioGRID/HPRD) [PMID 11432859, 33961781]; FAT3 (BioGRID) [PMID 33961781]; FAT4 (BioGRID) [PMID 33961781]; HERC4 (BioGRID) [PMID 33961781]; RIPK2 (BioGRID/HPRD) [PMID 11432859]; TRIB2 (IntAct) [PMID 25311538].